Organism: Homo sapiens
Source: Enrichr library DisGeNET
Set type: genes associated with a disease
Resource: https://www.disgenet.org

Genes (12):
AAAS, CRLF1, HLA-DQA1, HLA-DQB1, HLA-DRB1, IL23R, LTA, NOS1, RBM45, TNF, VIP, VIPR1

Set: Idiopathic achalasia of esophagus
